SDCCAG3
Homo sapiens, miEAA, miRTarBase mature

microRNAs (17):
- hsa-miR-4257
- hsa-miR-142-3p
- hsa-miR-8068
- hsa-miR-122b-5p
- hsa-miR-7156-5p
- hsa-miR-5582-5p
- hsa-miR-6739-3p
- hsa-miR-4255
- hsa-miR-6830-5p
- hsa-miR-6847-5p
- hsa-miR-4677-5p
- hsa-miR-138-1-3p
- hsa-miR-561-5p
- hsa-miR-4273
- hsa-miR-4330
- hsa-miR-551b-5p
- hsa-miR-375-3p
